Organism: Homo sapiens
Source: TFLink, small- and large-scale evidence (part 1 of 2)

Targets (4251):
MBLAC2, EXOC4, DNAAF19, RHBDD1, KIAA1217, CCDC91, KREMEN1, STK11, MTFMT, CFAP20DC, VPS4B, BCAT2, WDR20, SAP30L, TM4SF5, NUDT21, HYAL3, RREB1, SAE1, MUC1, FIGNL1, HNRNPDL, RAB8A, DDX39A, NFIX,
DHRS7B, STEAP2, TSTD1, AASDHPPT, SLC39A6, RPL13, SLC1A3, FBXO31, PRMT1, S100A6, DHX9, DIP2B, TRAPPC4, PANK1, TMEM260, EML6, PAXBP1, HAGH, ALDH1A3, AP1M1, LYPD4, CAP1, TMBIM4, PGBD2, PYM1,
ZMAT2, LASP1, LSM4, SGO1, KATNB1, SNX4, RMP64, SREK1IP1, TNIP1, NFKBIL1, ABHD17B, MRPL40, FRK, ZKSCAN8, UHMK1, CORO7-PAM16, ANKRD24, CSNK1G3, SLC35A4, WDR55, FIP1L1, ZNF598, ZCCHC4, ACAT2, PTPN23,
ELMOD2, ZBTB9, SYNGR4, RFC4, NLRC5, HERPUD1, AMZ2, CCNYL1, AP1G2, ZMPSTE24, TSFM, EEF1E1-BLOC1S5, RMDN1, ARL6IP6, PPP1R37, NEDD8-MDP1, OXSM, CCDC88A, HIRA, TMA16, EXOSC3, EIF2B4, KRT8, VPS16, COL17A1,
RPL4, PRC1, DIS3, ALG13, UTP11, UFSP1, ZNF251, STRADB, BANF1, CHMP5, GPS2, DUSP11, MICB, SAMTOR, TM4SF20, BLOC1S1, THBS3, INTS7, NDUFAF6, SFR1, ATP5MK, PUF60, NDUFA7, MROH7, MINDY3,
GCC2, GRPEL2, BTD, SP8, TCTN3, CEP70, LDHA, PPIC, SP3, EME1, NAALADL2, UTP20, MCM7, ITGB1, MTTP, APBA3, TRPM7, KRIT1, RASL11A, DMRTC2, ZFAND1, MRPL27, HOXC5, CCDC142, ZNF771,
PCBD2, MAPK14, TEF, GRK4, HOOK3, CYREN, ALG9, TRIM5, ZNF207, TTC21A, RSRC1, TEX264, SHMT1, SH3D19, PLXDC1, VGLL4, HOMER1, PHB1, PBLD, NCOA4, SPSB1, TXNL1, PLEK2, PSMB9, STMN1,
POLR2G, EEF1A1, ZSCAN20, TIAL1, WNT10B, B2M, DCAF12, ALDH6A1, MYC, PEX14, LNP1, TCF25, MFSD1, SLC29A4, COMMD1, BBLN, AEBP2, ARMC5, CCNE2, JKAMP, CENPM, MRPL20, GBX1, MARCHF8, INPP5F,
MRPL44, RILPL2, DBI, ACAT1, SKAP2, RRN3, FBXO4, ASH1L, SELENOS, HDAC11, FAM185A, ZNF785, ABCB9, MCRIP2, JARID2, IL5, STARD4, S100P, H2AC12, MEMO1, UBN1, HYOU1, DFFA, MGME1, GSTM4,
MAP1S, KAT6B, METTL23, EFEMP2, SLC4A2, EXPH5, ATG2B, CFAP263, PPIB, STARD6, SETD4, ARRDC2, ATG7, MYO5C, NUBPL, SLC35B1, EPHB3, RBM28, HIKESHI, TMEM184C, USP32, AK3, FRMD3, RPS11, ZCWPW2,
ACOX1, IDI1, PLSCR1, ZFP36L2, RUNDC3B, TM9SF1, RHOF, PLAC8, GATM, MFN2, CLSTN1, RGS5, SLC25A6, OSBP, MXD3, ARHGAP19, TOP2A, SLC9A5, PIAS4, DMXL2, WDR76, GK5, ERGIC2, REXO2, IQGAP2,
EMP3, SNORC, ZFP90, MBD4, GOSR1, VPS13C, MTERF1, APMAP, VPS25, SERINC3, NPRL2, ZNF148, TRIM25, DHX35, FRS3, AREL1, SH2D6, SKA3, KLHL12, CHEK2, C2orf15, PDK2, AK6, PANK3, SEC24C,
NLN, ITPRID2, ECM2, C5orf22, SQOR, HMGN3, TMC4, PCF11, RPS4X, RAB24, C15orf40, MIS12, NCAPD3, CBR4, PLK4, LRRC61, FBXO42, SCAF1, CATSPERD, PHKB, PTPN6, SS18L2, RNF32, GRWD1, AARSD1,
HES4, VIL1, CABIN1, SACM1L, HM13, TCAF1, NPM3, TGFB2, DRAM2, CTDSPL2, ATIC, TMEM218, CCDC171, NEIL1, GCHFR, CDKN2C, ITGA11, SHC1, ERBB3, PRRG2, MARCOL, ARL4A, COPS2, RASA1, ZBTB41,
NCLN, CFAP119, SPRED1, PCCB, HSP90AA1, PROCA1, UBC, DSC2, OTULIN, HERPUD2, CIRSR, MYO1E, CEP57L1, ERVK3-1, DRC10, SPATA1, KHSRP, SPTBN1, OSER1, DNAJC2, RFX3, PSPH, DPM3, MANBAL, BLVRB,
CTDNEP1, OARD1, RSPH3, RPS8, CHST12, TP53I3, ESRP1, C4orf46, RARG, ELOVL5, RPL22, DDX24, ZRSR2, RAPGEF3, ALKBH1, SAXO5, ACTR3C, MICOS10, CCNB2, ZNF778, ANKRD12, SLC22A4, ZNF263, SLC38A6, GABPA,
CLTA, ANKRD31, TRIM28, ARNT, BCAR3, DGUOK, MTDH, SKA2, FUZ, SUGP1, SDHAF2, KLHL25, METTL17, NDUFS1, SEL1L3, PKP2, SCAMP3, MBTD1, ADAM15, CATSPERG, HNRNPD, SLC35B4, FER, PRH1, HDHD5,
ZNF41, VMAC, TGFBR3, ATP6V0A1, PHLDA1, SIN3A, ABTB2, MICOS10-NBL1, TMEM164, ISCU, SRI, RHOBTB3, HMGB1, PYGL, SLC52A3, POLDIP3, CKS1B, ALOX12B, FBXO45, SERPINB8, TAOK2, MAT2A, BICD2, TMEM106B, NR2C2,
SSH3, KDM2B, HEMK2, PAPOLA, GEMIN4, ASTE1, ETFBKMT, ABCB8, ACTB, PPM1N, SMARCA4, IRF2BP2, ATP5F1E, SRSF11, UNK, SREK1, HARBI1, WDR81, ENKUR, RNF103, ZC3H12A, CWC27, DPH3, SUMF2, SLC26A6,
TYW1B, PCYT1A, ZW10, MORN2, THYN1, FAAP100, C17orf75, SIRT6, BEGAIN, ZFAND2B, PDK1, HMGN4, CASP9, MBTPS1, TECPR1, DNAJC14, TOB2, ANXA2, RTL6, DHX38, CARS2, SOCS5, HGS, PA2G4, DHDDS,
COPS5, CTDP1, KANSL2, SNRNP70, CEP120, SPG11, PAM16, SPTY2D1, NGLY1, CLK2, PDIA3, ARID3C, MDN1, TOMM70, CRY1, ROPN1L, RDH10, DCP2, MFF, VPS26B, UTP3, ZNF696, TMED3, NRXN3, SDCCAG8,
ARF4, BLOC1S6, SARM1, DNAJA1, RMND1, RPS6KB2, TIGD4, TMEM165, ARID1B, IL10RA, CPNE8, SLC38A2, VPS29, ZFP36L1, RAB19, KCTD18, VPS13B, PDCD2L, ATF2, GTPBP1, SOS1, POLR3F, HHLA2, INAVA, WASHC5,
CSF1, CACNB2, TXNL4B, CLIC1, GATAD2A, ZNF823, RPS5, CNN3, DDX39B, SP140L, KCNJ5, RABGGTB, ATG13, PRDM1, ARAP1, LAMTOR2, HOXB3, TSSC4, ZFYVE19, ABTB1, PGM1, PEX3, ZNF484, SEZ6L2, TBCA,
DEPTOR, PRSS22, MPHOSPH9, TIMM29, C6orf120, SLCO4C1, RASSF1, NOC3L, ANKLE2, EEF1B2, MAP1LC3B, SRGAP3, GSAP, NEK5, POP7, KLHDC2, DCUN1D3, KPNA2, PPFIA1, MAPDA, CXCL2, FAF2, CARF, CHERP, MIDN,
SPATS2L, MINDY4, FOSB, ENO3, STRIP2, RAB11FIP2, SERAC1, NAA80, LATS2, ATP5PF, PTCD1, RRP9, RAD50, CDK19, COX20, NANP, PRR3, SLC38A7, CTTN, ACY1, ATXN2L, LRP1, RIPK1, NOPCHAP1, CCT7,
NFIB, MTHFD2L, COL4A2, ATXN2, RNASET2, GPSM2, ZBTB40, CENPK, STRN, SYNJ1, CARMIL3, MED12L, SSR1, KHDRBS1, MELK, TMEM160, CTSD, ADGRF1, MAF1, GTPBP8, ARRB2, XPOT, TSEN34, SLC35A5, ING1,
RANBP6, CHCHD5, PHF1, ARB2A, CHCHD2, EOLA1, NAA38, ATP1A3, SUPT3H, HRK, OSBPL9, ANKRD11, ISL2, SLC25A32, KDM5A, PPHLN1, DTWD2, DDX49, HNF4G, MAP3K7, FCF1, TSTD3P, ZFPM1, KIN, TSC22D4,
BLOC1S2, PIWIL2, OAS1, GARNL3, RAD17, SLC35E1, MPRIP, COG5, PAXIP1, SLTM, RAG1, C8orf44, DHCR7, RIC8A, UBE2C, CYB5R4, ARSK, APOBEC3D, DDX50, EAF1, ZFYVE26, PHOSPHO2, NEK8, LIPT2, FEM1C,
SNRPC, SMG9, CCDC32, PRRT1B, CLASP2, TSPAN15, AJUBA, ANKRD54, NSL1, AP3S2, PPP1R8, BLM, ANTXR2, NUP50, SPSB2, DAXX, HNRNPF, POLR2M, DLG4, PSMG4, EFTUD2, FAU, PURA, MVD, ZNF398,
ATAD2B, GET4, H2BC4, BRD8, DCAF13, RHCE, ANKS4B, NBR1, TCF19, CLCF1, ABCC3, CNPPD1, CFAP57, SLIRP, PCLAF, TMEM131, CACTIN, AFG3L2, HSPH1, WAPL, ZBTB6, ZBED4, PCGF3, SMARCD3, AKTIP,
BYSL, GFM1, DCUN1D4, RAB5B, RNASEK, QPCTL, ABT1, GPHN, SFI1, MIX23, CNTLN, QNG1, ACACA, MYO9A, NPAS1, ZBTB3, CEP89, UBA6, CDK5, DTD1, ZNF860, MAP3K11, GPRC5C, UPP1, FNIP1,
PIGB, PAFAH1B3, NDEL1, EXOC5, PRR15L, UBE4B, GRB2, CDKN3, SRSF4, TMEM97, ELF2, POU2AF3, TMEM52, PPP2R3B, UBTF, ATP5MF, FRA10AC1, YIPF1, EEF2, NAPEPLD, SUPT16H, C2orf92, GNAI2, CNBD2, TMEM200A,
HIBADH, ZNF432, ZBTB48, DCTN4, COTL1, AMD1, EXOSC1, EIF4H, SYT8, SRCAP, RBFA, CCPG1, PDP2, PHTF2, INTS10, IDH1, MRPL43, NOSIP, SH2B3, HOXB9, TROAP, TAF11, DFFB, PYCR3, PPP3CA,
LY75, PFAS, TRIM36, RUVBL1, ATG9A, NFKBIZ, TK1, ARL5B, WASHC4, ZFP1, TARS1, RNPS1, MLST8, TRIM59, HDAC4, RNF130, TENT5A, POT1, SIRT4, MYL6, ARID3A, TSPYL4, ELAC2, RTTN, CREBRF,
PRPF31, ABCA3, RBBP5, KLHL28, STARD3NL, TSLIG3C, ABHD14A-ACY1, TAF15, CRBN, RABGGTA, DDX18, AFG2B, TIMM10, ETV6, SMKR1, PJA2, DRAP1, SLC27A4, POFUT4, HACL2, CCAR2, FAHD2A, WDR82, ARHGEF37, UGP2,
UBB, ETFB, ZNF594, SELL, PTPN14, CACYBP, ACIN1, PCNP, TRPT1, TIPIN, RPGR, SLC30A9, MAFK, PRR11, TTI2, QTRT2, MED6, CDC7, TPM1, MAK16, GTF2B, WDR59, RALB, PSMC5, COX8A,
SHTN1, GSTO2, POLR1F, OS9, CXCL1, RTN2, RPL41, ANO6, SEC31A, PLBD1, NEDD9, SRSF6, SNAP23, ERO1A, CIB1, EIF3B, TBC1D15, ANXA2R, HSD17B4, VPS9D1, UBR4, ZHX1-C8orf76, CYP26B1, ILF3, PDAP1,
HINT2, NR2F1, CDCA2, WDCP, CITED2, ESRP2, DDC, PLGRKT, DR1, EIF3J, CAMSAP2, MLH1, UCP2, GTPBP3, EBAG9, PTN, EIF2AK4, ADGRE2, ODAD1, LIMD1, MAPKBP1, C1orf174, ITGB8, CTTNBP2NL, ZNF668,
OAZ1, C18orf32, ABRACL, SP4, C19orf73, POLR1G, E2F2, ASIC1, TGS1, TRAK2, PPIL2, FZR1, PAK6, RPL7L1, VSIR, RABGAP1L, PLAG1, TRIT1, FLCN, DPF1, ZNF621, SPAG4, NOD2, NUP43, RB1,
NUBP1, CADPS2, AEN, MCIDAS, C11orf71, UBL7, TNFSF10, ANKRD52, SELENOP, COX7A2, GPT2, TLE6, SOD2, SH2B1, CTSL, SGMS1, PJVK, GVQW3, DDX23, PPM1F, PCDH1, RASSF4, EPB41, INCENP, UBTD2,
TMX2, ACHE, TUBB4B, TMEM161A, SLC35H1, LPXN, HNRNPR, AKAP1, ARPIN, GID8, GNB1L, CDK17, ZNF408, IPO4, BCL2L12, PTK6, UBFD1, RCBTB2, PTTG1IP, TAX1BP3, CRYBG2, HNF1A, TMEM184A, GDAP1, YWHAB,
DUSP18, TTF1, ABHD17C, SZT2, UCKL1, RANBP10, WDTC1, CLSPN, RBM48, RRP8, DHFR2, DNAL1, BAZ2A, SPTBN4, CEP85, FANCD2, ZNF335, HSD17B12, MRPL48, IRAK1BP1, FUBP1, ZNF524, BAIAP2L2, PROKR1, NUP42,
UQCC5, ZGRF1, GOLGA4, ATG4C, DIABLO, STAMBP, EIF3L, PARP16, HEATR1, FGF9, IBTK, MAU2, RANGAP1, BTBD10, EPRS1, PPIA, INO80C, DENND6A, FRAT2, SNX8, F11R, POR, COMMD10, CCDC174, RRP15,
ERAP1, AASS, BMERB1, CBLL1, KRTCAP3, NCOR1, MSMO1, TREX1, SOCS1, FAM228B, MAPRE2, MCF2L, PURB, CAPZA2, RSU1, ATP8B1, CHMP3, SMAD3, MDH1B, KCTD7, PTP4A2, MIS18BP1, CFDP1, RPL39L, SGK2,
RSPRY1, PALD1, TMEM44, ANKIB1, HRAS, STXBP3, CCDC88B, PATL2, IDH3G, ARPC5, IKBIP, BUD23, FOXN3, ADPRS, C1orf35, CZIB, EMC6, ZNF438, CCL15, DLL4, NAP1L1, LGR5, CIAO3, TP53, PSMA4,
ARHGAP32, POLR2H, SAR1B, AGL, TPRKB, ENO1, FSTL4, UTRN, ZC3H12C, TRIM56, WDR37, SRRT, RAB35, CANT1, KIF18A, CLINT1, IKZF5, TIMM22, MRPS34, CCDC59, GEMIN6, PPM1J, TUBGCP6, USP8, HENMT1,
HDDC2, KPNB1, RPS12, MED29, C22orf23, GOLIM4, MRPS7, CUL3, ATG3, SUOX, LOC645967, MACO1, ZNF500, EED, SLC25A40, PNKD, CYTH1, SSR3, ARL2BP, NUP214, TCF3, CCDC127, FIZ1, NAMPT, ACACB,
GNL2, ZDHHC5, CDKL3, DPH5, MASTL, AP1B1, PLD1, CCDC187, HMMR, ZDHHC6, SLC25A42, USP22, MST1, C1GALT1, COPZ1, SRSF5, ADAMTSL5, GGCT, EDC3, SPRYD3, CCDC28A, ASB6, FBXW8, SRSF2, LPAR5,
MLXIP, GOLGB1, HECTD1, VCL, FAABTP, MAP2K7, LZTR1, ARSA, RNF14, MTR, SUPT5H, LYPD5, SLPI, FUT8, CHTF8, MYLIP, ZSCAN21, GPR19, EIF3H, BCKDHA, NMRAL1, KATNIP, FBXO22, RPTOR, SEC63,
ZBTB35, TRNAU1AP, KAZALD1, ACAD10, WFDC3, ZNF684, TMEM60, CREB3L2, RHEB, SPHK2, ESR2, GEMIN8, VDAC2, PDCD10, PRPF40A, SERINC4, CCDC159, TWNK, TRIM23, TRAPPC8, ASCC3, GNL3, SHMT2, UQCC6, ARID4B,
ARL14EP, SLC7A7, PHF23, ATP10B, TJP3, NOL3, CBX4, ADPRHL1, CASP8, ANKRD46, GLIS2, NDUFA2, PRKAR1A, MRPL17, RAD9A, RPS6KA5, MIMS1, CTSC, ZFAND2A, LEMD3, CDC23, RUSF1, ACSL1, TRNT1, GOLPH3L,
ACYP2, MIEF1, EHD1, H2AZ2, PPP2R1A, HADHA, GLRX, WDR48, TXNDC11, NPC1, ETNK1, TBC1D2, TMEM39B, MRPL53, PDE4A, RAD54B, CCDC157, MPC2, ZFP91, ELOVL1, LAMTOR1, NCBP1, UGT8, ABCD3, ZC3H15,
CDC42SE1, GUSB, WSB2, VARS2, DAZAP2, ACBD5, ATL1, FBXL19, MON1A, RIMKLB, MED28, TTPAL, CUTA, TBC1D32, CLK1, POP5, H2BC15, ARFIP1, OBI1, LUC7L, MAPK7, TXNRD1, UBE2R2, ID3, EEF1G,
CCNJL, SNX5, LYPLAL1, CAV1, KCNK1, OXLD1, PARP1, NOD1, ANGEL1, ANKRD18A, RPS15, RARS2, SAP30, AMDHD1, CYB561D2, COPS3, NDUFV3, BBS9, SLC24A1, TEFM, TAF3, CCDC191, MTARC2, GEMIN2, SPEF2,
AP4M1, ASF1B, DDX59, NCOA7, SART3, OCIAD1, XRRA1, EPHX2, LETMD1, IL5RA, HPS5, MIPEP, PPP2CA, USP36, DROSHA, ABCB10, RHOC, TUBGCP5, NMNAT3, FUT2, RPAIN, NCKAP1, MMP15, PPM1D, CARD19,
EHD4, PRDX4, TBC1D13, GALE, TMEM127, POMP, SLC2A11, HOXA9, TIMM9, BABAM1, CHMP1A, MPDU1, XRCC2, POLR2C, CSNK1A1, TMEM186, UBIAD1, NBN, C2CD2, NR4A1, PAIP2, CHD2, WEE1, OXA1L, NOL11,
TOR1AIP1, RBM34, BTBD1, ST13, PFN1, TAF9, TAP1, MRPL34, SH2B2, PTGR2, ZNF385A, LFNG, SENP3, SLC38A11, PTEN, DYRK2, EIF4ENIF1, RGS9, MRPS16, ETF1, DLX6, ZC3H4, PIGM, EPC1, MSH2,
EFNA1, BAP18, PSMA5, TMEM183A, BZW2, SF3A1, RSAD1, AHCYL2, TXN, ARMC1, MYCBP, CMC2, SEC23A, RSL1D1, INPP5K, STT3A, CCDC51, PNKP, RSL24D1, RBM5, TMC6, SLC25A46, ST7, PALS1, CRELD1,
FAM161B, RPGRIP1L, CCDC163, RANBP1, HEXA, SLF1, C1orf210, YPEL5, LTN1, LAMA3, MED23, VPS26A, AGFG2, HMG20A, KDM6A, C2orf76, NMT1, SGMS2, ARID4A, SLC49A4, DNM1L, RPL37, TAF8, MRI1, BKGD,
MTOR, H2BC26, PUS7L, GPAM, PDGFA, CCDC38, MAP3K12, DERPC, METTL18, CEPT1, XTBD1, RPL28, SEMA3A, COX19, SMPD1, SNRNP35, CSE1L, CPSF3, IQCK, ATP6V1C1, SLC43A3, TYSND1, TSPAN13, ITGB1BP1, RHBDD2,
INTS14, CDK13, GOLGA2, TTC16, RAD18, TAF4B, NECTIN3, HCFC2, IER5, THOC5, TMPRSS4, NECTIN2, IPPK, SKIDA1, USP54, SMIM26, FOXD1, EMC1, PTPRG, PYGO2, NAGK, F12, ZNF106, FEM1A, KIF16B,
CNBP, ZSWIM6, PPP1R3E, HMOX2, YWHAE, ZBTB38, GIN1, APPBP2, ATF3, LYAR, NUDT3, IDH3A, UAP1, NDUFS8, MCM3, SH2D7, FH, BAHD1, LRRC14, TMTC2, INKA2, SF3B5, UFM1, EIF2S3, LYSMD3,
ULBP3, IK, IFT140, TMEM205, FBL, TYW5, CYB561A3, BRAP, MON1B, PINX1, BUD13, CYB561D1, POLR3G, ISG15, TLN1, ADM, ATAD3B, BPTF, EMC10, S100A10, HUS1, DNAJA3, CA13, MED24, AAAS,
TAPBPL, TOPBP1, MRPL57, MTMR9, WDR54, C1RL, PWP1, MBIP, EIF3E, TUBA1B, MED30, PROX1, LURAP1L, VPS41, NCOA3, MAP1A, MRPL49, ARPC1A, PSMD9, ARPIN-AP3S2, SPOP, CSNK1E, TADA2B, LAP3, N4BP1,
PMS2, OCLN, CORO7, GTF3C4, GPX2, TOR3A, WDPCP, PPP6R2, ANKZF1, EDRF1, CD44, C9orf85, RNF123, PABPC1, PIGL, SNX33, NCOR2, ANKRD13C, TKFC, DIAPH1, ZZZ3, RBM47, SYVN1, ORC5, PHLPP1,
GSK3A, RNF40, SLC35A2, EIF2S1, DTYMK, WASHC3, TXNDC9, METTL26, ZC2HC1A, TUBA1C, ACBD4, HDHD3, NUDT2, DPY19L4, CEMP1, RRP12, OXNAD1, LRRC46, ZNF473, PRR15, TIMELESS, ZNF557, BFSP1, SH2D3C, CDKN2A,
SPCS2, RPS9, KLHDC9, RNASE4, SDHB, IRGQ, ALDH18A1, ZNF639, RPL35, HIBCH, SVIL, ZNF597, EID1, ID1, VASP, ISY1, TRIM2, METTL13, KAT7, ARL6IP4, DYNC1I2, PRRC2A, SKP2, AATF, NR1D1,
SBDS, DSTN, SLC25A23, ZNF576, ZNF276, CCND3, ARHGEF3, COXFA4, NIPA2, TMED4, SNX21, ACAA2, KCNIP2, CDC27, PPM1G, RGS9BP, BRD2, IKZF4, ZNF57, ZNF77, COQ6, COBLL1, CFAP36, LRRK1, CLNS1A,
EPG5, KANSL1, ZNF384, ITGA6, FBXL18, TTC19, MT1X, TBC1D17, DNAJB12, TDG, EMP1, CEP55, WDR45B, CCNL1, FBF1, NRSN2, RBIS, LMBRD2, BICRAL, MRPL51, ETV1, ADAP1, GTF2H1, HARS1, ZBED5,
FAHD1, CIC, TEDC1, NR2C1, PLEKHG4, MXD1, PRADC1, STK32C, CRAMP1, TRAPPC2, GID4, FBXW11, SMG7, HAX1, EPS8, TMCO1, SMARCD2, ACOX3, OIP5, RPL12, GMFB, NDRG1, MORN5, TBCK, KRR1,
PRR4, ERGIC3, MAP2K3, KIAA0586, DDX3X, FEM1B, TAMM41, PPP1R3F, AP1AR, TMEM120B, ADGRE5, ZBTB37, ANAPC16, SLC26A2, FGFR1, POMT1, STARD10, ARPC3, TP53BP1, AP3D1, GALT, METTL8, EEPD1, MAP3K8, CHD1,
ITFG1, GATB, BDP1, YAE1, SHROOM3, CLDN4, NXN, HNRNPA1, TMEM216, TPT1, MBD1, APLF, SNX15, HADH, MDC1, CNPY4, CAPG, PRELID3B, STT3B, FZD1, PUM1, VWA7, SSNA1, ROCK2, KDM4A,
FKBPL, OTUD4, CERT1, TMEM14C, KLHL18, CRAT, LSM5, MMD, VARS1, CLDN7, H2AC21, ELL3, RBCK1, NR4A3, KIF2A, PCSK4, NDUFB2, ARID5B, RPRD2, COG3, SEC14L2, GINS3, GPATCH3, KDM4B, MCMBP,
USP28, ALDH1A2, MGST1, GABARAPL2, ERI2, DNTTIP1, CHCT1, LRRC8E, KANSL1L, CCDC126, PTK2B, MCAT, COPS7A, TMEM59, CFAP210, CEP290, UROS, WDHD1, POGLUT1, MOK, SKIC3, CDC14B, GMPR2, MTRNR2L8, PSMG1,
CHCHD3, FBXW9, PIN4, CCNK, ICE2, METTL27, SLC4A7, CYP2R1, BTF3, GRHPR, DDX19A, ING2, PPP6R1, TSEN2, CNOT8, PKMYT1, ABCF1, SENP8, USP4, TCEANC2, PIP4K2C, PDXDC1, VPS18, FKBP1A, PLK2,
THUMPD3, MOB1A, PRMT2IP, RNASEK-C17orf49, TULP3, FTSJ3, CCND1, BCL10, DDX11, SNX17, NAT10, OTUD1, TRPC4AP, KIF23, NCK1, ATF7IP, LRRC47, AURKB, APOBEC3C, TMED2, HAT1, RHOT2, EHD2, EIF5A, GLG1,
IRF2BP1, TXNDC12, IL4I1, AP4B1, UBE2D3, PYCR2, NHEJ1, FANCA, CNOT4, SMARCC1, NUP58, RPS28, TMEM182, THAP8, THAP9, ATAD3A, DDX31, PGP, LRRC57, CYBC1, MEIS2, DPAGT1, XPNPEP3, ELP2, AP1S3,
C6orf62, TUBG1, ZNF654, LUC7L3, ARFGAP2, TPRA1, DNAJA2, NBEAL2, NDUFA8, ACSS2, RNF149, LRSAM1, MUC6, ALDH9A1, SHC4, CEBPA, SLCO5A1, CUEDC1, SMC5, CDK12, RUBCN, STIP1, SEC14L1, TM4SF4, ARPC4-TTLL3,
DGLUCY, SNRPD2, DPP4, MAN1B1, MEF2D, MVB12A, WDR35, GNAS, GPATCH4, AGBL5, AURKA, ACADSB, NUP160, MRPL3, PSMD12, GSDMD, LARP1, GLT8D1, MRPS21, SPINT2, APOLD1, KANSL3, PEX11A, GLI1, PANK2,
TIPARP, PUS10, GDF15, CYB5A, ATF5, GAPDH, ANKMY2, TRAPPC6A, PRMT5, PRORP, ATM, SARNP, TRMT112, TDP2, MTX2, ETFA, ZWILCH, PLIN3, TSPAN17, SHH, POLB, TIGD2, SLC31A1, CFAP298, PPFIBP1,
DDX55, CHD4, ATP5MC2, SULT6B1, P4HA1, PIK3C2A, CCT4, ZDHHC17, CFAP418, RPS2, SORL1, FLAD1, ING5, LYPLA2, CLDN1, CDC25A, NUCB2, LSM8, TEC, GJB3, RNGTT, TIA1, CPNE3, EIF2AK3, LRBA,
POLE3, MYL11, ZHX1, NHP2, ZNF3, LTBP3, GABPB2, PRDM10, TTLL12, PDK4, NIBAN2, RAB4B, EHF, CCDC138, FDFT1, CDK6, THAP6, POLR1D, ZNF692, RTL10, FKBP11, SH3RF2, ATPSCKMT, CCDC124, NFIC,
MAPKAPK5, CCNL2, ASMTL, CDKN1C, GIPC2, AAMP, SEL1L2, GPR157, MTRES1, HMGCL, HMGA1, COA6, MTERF4, MALL, PAF1, AAMDC, PRKCH, SLC44A2, FRMD5, EIF4E, MCTP2, MCCC1, GARIN5A, PARP12, ASCC1,
ZNF592, ACD, TRMT13, GGA3, APRT, DOP1B, SBNO1, NUP205, CDK7, MRPL16, BRK1, GGA1, ECE1, LRRC8A, FBXO38, GPD2, ANAPC5, VPS28, TRAPPC2B, PRR29, MRNIP, TNFRSF14, MBP, SURF1, SELENOW,
MPG, PPP2R3C, AIMP1, ETV3, CCDC125, NDUFC2-KCTD14, PPP1R14B, TMEM243, VAMP1, GYS1, ZBTB4, C11orf98, SPIRE2, PTPN12, VPS37B, DNAJB5, DNAJB1, SIRAL2, ZNF843, CLOCK, WDR27, SMIM30, ZNF672, NHLRC1, KDM8,
DCAKD, STC2, NEDD8, SMARCC2, OSR2, METTL6, B9D1, MMACHC, RICTOR, CANX, PSRC1, FAM3D, PTPN11, PSMB3, SLC25A1, NICN1, G6PC3, ZC2HC1C, SND1, OPA3, CRKL, FAM229B, EPB41L4A, SAMD3, SRRM1

Transcription factor: HOXA5 (homeobox A5)
